Gene set: ECC2
Species: Homo sapiens
Database: Enrichr library DepMap CRISPR GeneDependency CellLines 2023
Set type: genes whose CRISPR knockout reduces the fitness of a cancer cell line
Resource: https://depmap.org/

Genes (418):
ABI1 ACACA ACTR1B ACTR5 ADAT3 AHCYL1 ALX3 AMY2A ANAPC13 ANKRD11 ANKRD17 ANKRD52 APH1A AQP7 ARF1 ARF6 ARHGAP11A ARHGAP29 ARHGEF5 ARHGEF7 ARID2 ARMC5 ARPC2 ASH2L ATMIN
ATP2B1 ATXN10 B3GNT2 BAP1 BAZ1B BCAR1 BCAR3 BEND3 BIRC6 BMF BRAT1 BRD7 BRK1 C18ORF21 C3orf38 C9orf78 CAMLG CAPRIN1 CARM1 CCDC137 CCDC43 CCDC6 CCDC88B CCDC93 CCP110
CCS CD276 CD2BP2 CDH1 CDK6 CEACAM6 CEP131 CERS2 CFAP410 CHTF8 CHUK CNN2 CNOT11 CNOT4 CNOT9 COG2 COG4 COG6 COG7 CRB3 CRK CSDE1 CSH2 CTAGE9 CTC1
CTDNEP1 CTNNA1 CTNNB1 CUL4B CYB5B CYFIP1 DCTN1 DDA1 DDN DDX1 DDX19A DEPDC1 DET1 DICER1 DIDO1 DLG5 DNAJC21 DNLZ DOCK5 DOT1L DPH1 DPH2 DPM3 DPY30 DRAP1
DROSHA DUXA EFR3A EGFR EHBP1L1 EHMT2 EIF3K ELOF1 EMC1 EMC2 EMC4 EPC1 EPC2 ESCO2 EXOC8 F11R F3 FADD FAF2 FARS2 FASN FBXO11 FERMT2 FOSL1 FOXM1
FOXO3B FZR1 GAB2 GABPB2 GDI2 GET1 GET4 GGCX GGNBP2 GMNN GNB1 GNB2 GNL1 GOLGA6D GOLGA8N GOLGA8R GPAT2 GTF3C6 GUCA2A H2AC25 H2BC18 H2BC3 H3C11 HEMK2 HIKESHI
HJV HK2 HMGN1 HNRNPA1L2 HSD3B1 HSPA13 IDH3A IGLON5 ILK INTS10 INTS13 INTS14 INTS15 IPPK IRF6 ITGA3 ITGAV ITGB1 ITGB5 JMJD6 JOSD1 JUNB KATNB1 KDM1A KDM8
KIAA1143 KIF14 KIF15 KIF18B KIF2C KIFBP KMT2D KRT18 KRT33A KRTAP10-9 KRTAP19-3 KRTAP5-3 KRTAP9-6 LAGE3 LCE1B LCE3C LCMT1 LENG8 LSM14A LST1 MAP2K1 MAP2K7 MAP3K7 MARK2 MATR3
MBTD1 MBTPS2 MCMBP MDM2 MED7 MEN1 MESD METTL15 MGAT1 MIDN MIOS MIX23 MPHOSPH6 MRE11 MRPL16 MRPL28 MRPL47 MRPS28 MRPS7 MT1G MTMR4 NAA30 NAA35 NACA2 NAF1
NBPF3 NCKAP1 NDE1 NEK1 NEMF NFE2L3 NFRKB NIPBL NME2 NR2F2 NSMCE1 NSMCE2 NUP58 ODR4 OLFML3 OR1E2 OR4C46 OR4N2 OR6C6 OR8I2 ORC3 OST4 PARD3 PARD6B PBRM1
PBX2 PC PDCD6 PDCL PDCL3 PIAS1 PIK3CB PIK3R4 PKN2 PMVK PNISR PNKP POGZ POM121 PPCS PPFIA1 PPME1 PPP6C PPP6R3 PRAMEF18 PRAMEF20 PRCC PRDM10 PRKAR2A PRKCI
PSEN1 PSENEN PSMF1 PSMG1 PTBP1 PTK2 PTMS PTPN1 PXN PYM1 QRSL1 RAB10 RAB14 RAB6A RAB7A RABIF RABL2A RANBP1 RAPGEF1 RARS2 RBM10 RCOR1 RHOA RHPN1 RIC8A
RICTOR RIPK4 RMND5A RNF121 RNF168 RNF40 RPS6KA4 RRAGC RSPH9 RSRC2 SCYL1 SDF2L1 SEMA3F SEPTIN14 SEPTIN9 SERINC4 SETD1B SHLD2 SINHCAF SLC16A5 SLC39A10 SLC39A6 SLC7A1 SLC7A5 SLMAP
SNRNP48 SOX9 SP1 SPATA31A7 SPTLC2 SPTSSA SRC SREBF1 SRRD SRSF9 SSBP3 SSR2 SSX5 STK11 STN1 STX4 STXBP3 TACC3 TADA2A TAX1BP3 TBC1D10C TBL1XR1 TCF7L2 TEAD1 TEDC2
TEFM TEN1 TFAP4 THAP5 THOC6 TIPARP TJP1 TLN1 TM2D1 TM2D2 TMEM165 TNPO1 TNS3 TP53BP2 TPM4 TPRKB TRIP13 TRIT1 TRMT6 TSEN34 TSPYL5 TUBB4B TUBD1 TUFM UBA5
UBE2H UBE2V1 UBE3D UBE4B UBIAD1 UCHL5 UFC1 UFL1 UFM1 UNC50 UQCR11 USE1 USP32 UTP14A VCF2 VCL VEZT VKORC1L1 VPS16 VPS26A VPS29 VPS4B VPS52 VPS54 VTI1B
WAC WASF2 WDR26 WDR48 WDR73 WWTR1 XRCC2 XRCC4 YAP1 YPEL1 ZC3H13 ZC3H3 ZFC3H1 ZFP36L1 ZNF217 ZNF273 ZNF428 ZNF593
